PMC3564263-msb201265-s13.xls-Oct4 Down-RANGRF
Homo sapiens, Enrichr library Rummagene signatures

Study: PMC3564263
Set type: gene sets mined from supplementary tables of open-access papers
Resource: https://rummagene.com/

Labelled down (1222):
TOMM70, LGALS8, LACTB2, FARSA, DDAH1, GIT1, MTMR9, FBXW8, PTGES3, SRPRA, NFYA, SNRPB, ITSN2, SEPHS1, EEF1G, MAGI1, CDK2, SRP72, RPL12, SCYL3, PKNOX1, RAB11FIP1, EFTUD2, NUDCD1, EIF4G1,
EIF4A1, DDHD2, FOXN2, DNAJB6, CD84, TRAPPC4, HELLS, ATG7, CSE1L, RRM1, MCM3, CHUK, DNAJC2, XPOT, ACVR2A, CHIC2, ENTPD5, NICN1, CUL5, MAP2K7, POLG, TMEM41B, EEF1B2, YTHDF2, SS18,
DCLRE1C, AP3D1, ADPRH, CBX1, MED13, PGAM1, ILF3, CHKA, CDC5L, PIM1, HNRNPDL, UBE2D1, NRAS, VPS16, RING1, DPF2, CCDC117, RAB5B, GABARAPL2, SENP2, GPR137B, HUWE1, NOL6, AGO4, PDHX,
SMPDL3A, BRWD1, IKBKG, DHX36, STK24, TLNRD1, NKRF, GPATCH1, SMARCC1, ATP6V1G1, PTPN9, YWHAB, BZW1, HERC4, VPS8, CTNND1, CDS2, CECR2, SPNS1, AP2S1, BACH1, PSMA5, AGTRAP, CHMP2B, GOSR1,
BTF3, NUDT3, LARP4, BCAS2, CDC23, MITD1, CDKL2, DUSP11, SNURF, ATP6V1F, PALB2, ARL6IP1, CBX3, DAG1, NDUFS4, FKBP9, PARP2, ACTN1, SELENOW, COX10, STX8, KCTD10, DNMT3B, SF3B2, STX7,
METAP2, ARID1A, DGAT2, LLGL1, EPAS1, H3-3A, SLC6A6, DGUOK, SORD, GSK3B, IRAK1, PIGN, EIF2S2, MEF2D, PUM1, HDHD2, YIPF3, MAP3K7, MFN1, ARIH1, PFKFB2, PTBP3, ENPP3, TLK1, MRPL19,
PPM1K, FLII, SFPQ, SH3GLB1, ELOA, ARF3, ANAPC5, ADCY9, RBM39, KLF2, PPP2R1A, ATXN10, RBM14, NECAP1, HMGB1, PBRM1, NUMA1, RBPMS, ZWINT, RPL31, BCL2L13, PPAT, BCAP29, KLF9, LSM5,
RREB1, TMEM64, NOL9, PISD, USP7, DNAJC6, KEAP1, PAN3, ELP4, CAPN1, TTC3, PSMD10, THRAP3, RNF4, OSBPL6, CCDC22, NSUN4, BET1, GMCL1, SETD5, FYTTD1, DDX27, IFRD2, HOMER3, RASAL2,
TRMT6, SLTM, ZMYM4, KPNB1, RAB11B, SMG6, TARDBP, PRKACB, PPP6C, ANP32CP, CAPN12, GTF3C2, NDUFB4, SLC7A6OS, TTC14, OTUD5, NPM1, PPIL1, ATPAF1, DCTN4, AGK, EIF2B5, MBOAT1, LNPEP, ELOC,
TOMM40, NPLOC4, TRIAP1, GAK, TIAL1, CHM, HDLBP, ABCF2, ABCD3, PYCR2, GLOD4, SRFBP1, GDI2, LCP1, MOB1B, RAB3IP, YWHAZ, GPC4, MTCH2, POU5F1, CDV3, EIF5AL1, KRTCAP3, NDUFA8, CNOT6,
CHERP, DDX1, NDUFS6, YEATS4, IDE, RUFY3, PLD3, CASK, PITPNB, DNAJC19, TNS3, ARL8B, VPS25, OGA, NEK3, EFNB1, HECTD3, DDX17, MED12L, M6PR, LSM3, MCUR1, HNRNPCL1, SMARCD1, SEL1L,
ELAVL1, TMEM37, PPIB, RAD23B, SLC25A3, SGF29, APPL2, SLC44A2, PRDX6, PIGT, NIPA2, UEVLD, VPS33B, TMEM168, STX4, VMP1, RNF111, ULK4, ETFA, OXCT1, SLC6A8, ANKRD10, ELP3, ARHGAP9, NUP58,
MRPS10, ST6GALNAC4, RPGR, SATB1, PELO, MTSS1, TRIM8, COQ5, SMARCA4, SRRM1, NFATC2IP, TRIB1, TMEM38B, RPS6KA2, USP4, PDCD6, RNF41, SSBP3, ACSL3, RPL29, ZFAND1, PIGU, CYP20A1, UBE2C, ZCCHC3,
ELF2, CDC42, ZNF292, LMAN1, SLC39A2, CLPTM1L, KBTBD2, PCCB, PCMTD2, PNPLA6, HIKESHI, NEK1, TDRD3, REXO2, VPS11, CHFR, ANKMY2, WDR48, CCND3, RNF216, HIRA, VTI1B, STARD10, EXO1, YIPF4,
KDELR2, SCP2, COMMD10, MEX3C, MRPL17, TPTEP2-CSNK1E, CTR9, CHURC1, GPKOW, ETNK1, LAMP1, FOLR1, RTN4, ZDHHC20, RAB29, PSMD11, PINK1, SUCLG2, DUSP6, TFRC, RBPJ, CENPA, CLINT1, SMS, BLOC1S6,
GSR, RBM26, WNK1, TOMM20, UBE2L3, CHEK1, SMARCAD1, NAGK, CHMP4C, IKZF5, GRK6, RFC3, RPS26P11, SEC24B, UBFD1, MAP4K5, RBM7, GAPVD1, CCNC, BTF3L4, OSBPL8, ZFP91, TAF1C, ACAA2, CUL2,
FGFR4, RPS17, TAOK1, TTC13, CD320, PEX19, RB1CC1, RNF13, ABCB8, KLHL27, PCNP, ATP6V0D1, GNA13, PSEN1, BHMT2, HNRNPL, GANAB, RAN, LEPROTL1, MORF4L1, TEX264, GOT2, TBC1D9, PDHA1, OTUB1,
ZNHIT1, GCA, SCAMP5, ATP11B, TRMT10A, EEF1E1, BRWD3, CDC14B, COPS3, MAEA, AAK1, PAK4, SGPP1, VAMP3, GMFB, FLNB, SLC11A2, MTMR6, GOSR2, VRK1, MYADM, GIPC1, PRPF8, MAPRE1, SLC37A3,
RXRA, TATDN1, MCM10, SEPTIN7, CLCN6, HDAC3, NOLC1, ZDHHC24, MBTPS1, RAB5C, SLC1A1, TMCO1, RFC4, ARIH2, GNA11, CYC1, TAGLN2, FGFR2, PPFIA1, HELZ, BRD8, PLK4, CAPZA2, UBE2Q2, CAP1,
SLC35F2, PREPL, STEAP3, SPAG5, LANCL1, MTDH, GATA6, RBMS2, GNB1, ENO2, ANKRD17, THRA, AHCYL1, MYL6, PIP4P2, CNOT9, BCAT1, YWHAG, NUP188, DKC1, GTPBP2, ZBTB26, HMGA2, DNAJA1, IDH1,
ALG13, ATG16L2, VDAC3, RAC1, DCTN6, COPS2, ATP5PB, KIFAP3, CEPT1, QRICH1, BUD31, AKAP8, RIOX2, CIAPIN1, CFAP20, PEX7, PDXK, HEXA, LASP1, EIF4EBP2, EPN2, TMEM97, ASCC2, DLC1, RNPC3,
INTS9, VPS4B, DLAT, NUFIP2, ATP5MC2, ATG2A, VPS45, OCLN, ACP3, DPP3, AASDHPPT, ZDHHC6, TMEM39A, AGPAT5, RASSF8, SYNCRIP, CAND1, GOLT1B, SLC12A7, LRRC41, USP14, STAM2, AKT2, PHB1, PELI2,
GORASP1, SIRT6, CCT2, PSMD8, ATRX, SNX27, MOB1A, SNX3, SUMO2, HNRNPC, H1-4, SMAD2, DNAJC13, MYSM1, COQ9, SLC35A1, HADH, JARID2, BCL2L1, TM9SF3, WDR73, ACAD9, ETFB, HNRNPCL4, SSR3,
JTB, GATAD2A, TMEM33, DHDDS, LMO3, ACTR2, DENR, GMEB1, KIF16B, WDR91, PMPCA, PSMD2, PSMC6, HSPA4, MSH6, THEM4, GLB1, TOM1L2, PCBP1, SCARB2, METTL1, ASXL2, SPRED1, ACP2, TP53,
SENP3, LRRFIP2, NUCKS1, BUB3, USP48, SEC24C, CCDC71, EIF4H, CDYL2, ZC3H12A, STRN3, CREBZF, MED17, SALL4, AP2M1, PSRC1, ADCK1, CDK12, EHD1, RPS6KB1, HDGF, GNPNAT1, NUP37, LDLR, GJA1,
QTRT2, FBXW2, ZFPL1, COPS7A, MTA3, ZNF414, MYH9, GTSE1, RBBP4, MTO1, BTRC, RPL13A, ITGB1, SNAP23, IQGAP1, INTS10, HDAC1, FGFR3, ERGIC2, KPNA6, GORASP2, SEPTIN8, AP3M1, TCF25, ARHGAP1,
CXADR, ACBD4, INSIG2, WDR77, DNAJA3, METAP1, RBM5, CAPZA1, TRAK2, NID1, CREG1, EIF2AK1, URM1, UGCG, CSNK1D, BANF1, ACTN4, GLG1, PDSS1, MRTFA, STRN4, WWP2, ABCB7, PCNX3, HAT1,
SETD2, FARSB, MSMO1, EIF5A, RBBP9, PARD3, HNRNPCL2, IGF2R, ZDHHC3, DICER1, PABPC1, CORO1C, FKBP1A, PTBP1, UBE2L5, ATP2B1, RAP1A, PRMT1, UNKL, USP54, GMCL2, PPM1A, SSB, MIER1, MED22,
POMGNT1, AP1S1, ENAH, TLCD1, CMTM6, BTBD1, RABGAP1, EDC4, KCMF1, PRP4K, SLK, INPP5D, LIN7C, RRAGD, GCLM, H2AC8, TBX3, GNL3L, BRI3BP, SLC12A2, NUP210, EXOSC3, PPP1CC, FBXL5, CSNK1G1,
SP2, UBE2F, TRIM24, CNTF, FBXL20, NDFIP1, CISD1, TEAD4, NEDD1, ASH2L, THADA, XPR1, SHMT2, SNX2, ATG2B, RAD23A, STK4, DDX49, TSPAN14, GPD2, EGLN1, RAB14, RAB12, RAB8A, PRR14,
RNMT, HSD17B4, ARHGEF1, GUF1, IGF2BP1, TRMT1, C1GALT1C1, NCK2, GOLGA7, PAFAH1B2, ACAT2, STARD4, EDC3, NAP1L1, CERS6, WAC, NUDT4, CAB39L, CNNM3, TPM1, GLS2, RNF167, EXTL3, ZNRF3, TMED10,
U2AF1L4, YPEL2, COX7A2L, RCC2, S100PBP, COPZ1, DNAJC8, ARHGAP18, ABCF3, ZBTB40, PUM2, DPH6, SNX30, WDR43, SRSF5, VRK2, SET, PSAP, EIF4E, MTF2, ZXDC, ZNF106, PPM1L, PGAM4, CLDN4,
PTPA, TERF1, LYN, UBE2V2, USP1, HBP1, TRIP12, GSPT1, CNOT2, PPT2, MRPS25, TMEM9B, LMTK2, PRRC2A, ANXA2P2, MRPS2, CCNA2, CAPRIN1, PON2, SLC25A53, THTPA, UBE2E1, ZNF148, EIF4B, TRUB1,
SERF2, TEX261, MAP4K3, ETAA1, WDFY2, RABEP1, HUS1, SNRPF, ERF, SOS1, RLF, LYPLA1, IQGAP3, FASTKD2, BUB1B, DARS1, EMC3, ECE2, VAV1, ATXN2, H1-2, SLC30A6, RPS12, ACTB, TEAD1,
UBR5, PTP4A2, SELENOF, PSMD13, DHODH, CTNNAL1, DHX33, ACP1, MRPL4, PLEKHH1, SPSB4, NF2, CDS1, AEBP2, RACGAP1, CCDC93, NUTF2, ITCH, TTYH2, ARF1, TCF3, NDRG3, ACTR1A, XPO7, TSR2,
ARVCF, BBX, CARM1, MRPS23, DYNLT1, RPS24, NCOA3, OXA1L, PTP4A1, XYLB, TUT7, DAP, TOR1AIP2, FDX1, CD247, SSR1, MED19, NEDD4L, EBPL, ECT2, HEMK1, VDAC1, LSM12, PLEKHF2, SNF8,
WDR62, TBX20, SAMD4B, PIGB, UBE2D3, DAB2, COX6B1, HADHB, RFTN2, GABARAPL3, TCEAL8, NIF3L1, EIF4E2, DTWD2, PLAA, TOR2A, ING5, TLE3, RUSC1, UBE2H, SDHC, BMPR1A, IMMP1L, CLSTN3, PPP2R2A,
CRB3, RTN3, PITPNC1, RNF5, SEC13, SIRT1, STAG2, MED25, PRKAA2, TPM3, AP3B1, PHIP, CCNY, CD2AP, CLCN3, VAT1, GLRX3, DAD1, LUC7L, POLR3K, DUSP12, MYO9A, TMPO, ANP32A, SF3B3,
ZFAND3, AMOTL2, ABCC5, TMEM147, SBNO1, BIRC6, ERAL1, PREB, TCF7L2, EYA3, SLC25A46, TLE4, TRAPPC12, DYNC1LI2, SPPL3, UBE2R2, AP4E1, POLR1H, HLTF, DDX56, WBP11, BFAR, SLC35A4, CDX2, PLP2,
MAP4K4, BCL10, PLAC9, TRMT11, SLC25A16, THOC2, TNPO1, PTEN, ANXA2, ABCC1, SEMA4B, PABPC3, FANCL, NUP50, THOC3, NACA, ARMC1, MED1, SPAG7, SNX5, AFTPH, TBC1D10B, CLASP1, CFL1, G3BP1,
MYO1C, SLC28A3, FKBP1C, PIP4P1, BRAF, MPP1, NADK, PRKCZ, CORO1B, ZYG11B, DIP2B, DCTD, NUDT16L1, SIDT2, CCDC43, FKBP8, CREB3, UBQLN1, FIBP, RSF1, LIG3, DPP4, CPSF3, DEDD, MREG,
PTPN13, HAPLN4, APPBP2, TRAPPC3, SLC35G1, CYP2S1, CYB5A, GABARAPL1, MRPL3, TMEM170A, CNNM4, HEATR1, LATS1, ALS2, COX11, DOT1L, STAG1, UNC50, SH2B3, CD9, RAB18, CRLS1, ANAPC11, GOLGA1, UFM1,
TMEM106B, ERH, KLF5, SMG7, IDH2, TM9SF4, PERP, CYB5R1, CSRP1, SON, USP10, EED, IDS, WDR5, BAZ2A, OSGEPL1, ROCK2, MARCHF7, GRHL2, TLCD3B, VPS33A, POU5F1B, PPP1R12A, PCMTD1, CLASP2,
REEP1, CNBP, COMMD9, TPD52, RNF130, ALG8, ATP6V1E1, RBM14-RBM4, TM2D2, SH3BP5L, RBMS1, DPM1, PHB2, RTEL1, PGGT1B, CSNK2A2, ABCF2-H2BK1, QSOX2, SFMBT2, EXOSC5, MRPL44, TNRC6A, MOB4, SMAD4, BRD4,
FGFR1, NSMCE3, PTPRF, ARPC4, FUBP3, MTHFS, ZBTB43, ZBED4, ATG4D, ULK1, PRIM1, VPS41, OXSR1, MRPL30, PFDN2, MYCBP, GPR107, IL17RD, ISOC1, RFX1, OTUD4, WTAP, ARAF, SOX21, LARP1,
CAPZB, CSDE1, UBAP2L, NRF1, ITGB1BP1, PTDSS1, SPCS3, ETV6, TMED2, H3-5, DOCK5, SLC25A20, CSNK1E, CRTAP, RAD18, PRC1, IGF2BP2, LRR1, TNRC18, PAPOLA, PCK1, UBE3C, COQ10B, ANP32E, TNPO2,
SCFD1, EIF2B3, BLOC1S1, SCAMP2, ELAC1, SF1, TOLLIP, SLC44A1, KLHDC2, UFD1, MTERF1, PRKAG1, DERL2, ETF1, LATS2, RXRB, CAD, PLXNB2, USP6NL, TBC1D31, RARG, SERBP1, H2AC4, EIF3E, SF3B5,
SNX22, TPD52L2, CIAO1, RPS26, VAPA, GAB1, WDR7, HSPE1, ACADL, TMEM167A, GRN, TBC1D14, ITSN1, SATB2, ANXA9, TSPAN3, UBE4A, CTSB, CDC14C, BLOC1S5, SETSIP, VPS54, CPOX, TNKS2, SGSM1,
SLC7A6, MEN1, ZBTB44, SCRN3, ELP2, KDM7A, TLCD4, ZNF260, SMAP1, NAPG, SAMD1, DOC2A, SMC6, SUCLA2, SHPRH, TNKS, BCAS3, MARCHF6, STX3, CPEB2, SC5D, HNRNPA2B1
